GO term: negative regulation of ribosome biogenesis
Species: Canis lupus familiaris
Database: Gene Ontology annotations
Description: Any process that decreases the rate, frequency or extent of ribosome biogenesis. Ribosome biogenesis is the cellular process that results in the biosynthesis of constituent macromolecules, assembly, and arrangement of constituent parts of ribosome subunits.
Identifier: GO:0090071
Parent terms: is a negative regulation of cellular process; is a regulation of ribosome biogenesis
Regulates: negatively regulates ribosome biogenesis
Aspect: biological process
Evidence codes: IEA electronic annotation

Genes annotated directly (2):
- A0A8I3RYR0: involved in, IEA
- MALSU1 (mitochondrial assembly of ribosomal large subunit 1): involved in, IEA
